GO term: apical dendrite
Species: Xenopus tropicalis
Database: Gene Ontology annotations
Description: A dendrite that emerges near the apical pole of a neuron. In bipolar neurons, apical dendrites are located on the opposite side of the soma from the axon.
Identifier: GO:0097440
Parent terms: is a dendrite
Aspect: cellular component
Evidence codes: ISS sequence or structural similarity

Genes annotated directly (1):
- cpeb3 (cytoplasmic polyadenylation element binding protein 3): located in, ISS
